# regulation of metabolic process (GO:0019222)

Organism: Rattus norvegicus
Source: miEAA, GO Annotations indirect mature

microRNAs (6):
rno-miR-206-3p, rno-miR-10b-5p, rno-let-7d-5p, rno-miR-134-5p, rno-miR-124-3p, rno-miR-376b-5p
